protein refolding
Danio rerio, Gene Ontology annotations

The process carried out by a cell that restores the biological activity of an unfolded or misfolded protein, using helper proteins such as chaperones.

Identifier: GO:0042026
Parent terms: is a protein folding
Aspect: biological process
Evidence codes: IBA biological aspect of ancestor

Genes annotated directly: involved in, IBA (9):
hspa14 hspb9l dnaja hspa8b cryabb hspa8 hspa1b hsp70.2 si:dkey-1k23.3
